Disease: Meckel syndrome 2
Species: Danio rerio
Database: Alliance of Genome Resources disease annotations
Description: A Meckel syndrome that has material basis in an autosomal recessive mutation of the TMEM216 gene on chromosome 11q12.2.
Identifier: DOID:0070116
Synonyms: Meckel-Gruber syndrome, type 2; Meckel syndrome type 2; MKS2
Parent terms: is a Meckel syndrome; is a polycystic kidney disease; is a Encephalocele; is a Ciliary Motility Disorders
Evidence codes: IEA electronic annotation

Associated genes (1):
- tmem216 (transmembrane protein 216): implicated via orthology, IEA based on TMEM216 (Hsa)
